Pathway: Gastrin
Species: Homo sapiens
Database: NetPath, ConsensusPathDB

Genes (41):
AKT1, ANXA2, BCAR1, CCKBR, CREB1, CTNNB1, EGFR, ELAVL1, GAST, GRB2, GSK3B, IL2, ITGB1, JAK2, JUN, KIT, MAP2K1, MAPK1, MAPK14, MAPK3, MAPK8, MAPK9, NFKB1, NFKBIA, PIK3R1,
PIK3R2, PIK3R3, PPARG, PRKCA, PRKCD, PRKCQ, PRKD2, PTK2, PXN, RELA, RPS6, SHC1, SLC9A3, SP1, STAT3, TCF4
